cpt1b
Homo sapiens, Harmonizome dataset GeneRIF Biological Term Annotations

carnitine palmitoyltransferase 1B (muscle). The protein encoded by this gene, a member of the carnitine/choline acetyltransferase family, is the rate-controlling enzyme of the long-chain fatty acid beta-oxidation pathway in muscle mitochondria. This enzyme is required for the net transport of long-chain fatty acyl-CoAs from the cytoplasm into the mitochondria. Multiple transcript variants encoding different isoforms have been found for this gene, and read-through transcripts are expressed from the upstream locus that include exons from this gene. [provided by RefSeq, Jun 2009] (NCBI Entrez Gene Database, 1375)

Set type: biological term
Association: gene-biological term associations from literature-supported statements describing functions of genes
Measurement: association by literature curation

Genes (9):
CHKB, CPT1A, CPT1B, CPT2, CRAT, CROT, ENHO, HLA-DQB1, HLA-DRB1
